Gene set: TG(22:2(13Z,16Z)/18:0/22:2(13Z,16Z))
Species: Homo sapiens
Database: Harmonizome dataset HMDB Metabolites of Enzymes
Link: http://www.hmdb.ca/metabolites/HMDB54371
Set type: metabolite
Association: protein-metabolite associations by manual literature curation
Measurement: association by literature curation

Genes (34):
APOA1, APOA4, APOA5, APOB, APOC3, APOE, CD36, CEL, CES1, CETP, CPT1A, CPT1B, CPT2, DGAT1, DGAT2, LIPA, LIPC, LIPE, LIPF, LIPG, LPL, MGLL, MOGAT1, MOGAT2, MOGAT3,
MTTP, P4HB, PLB1, PNLIP, PNLIPRP1, PNLIPRP2, PNPLA3, PNPLA4, SLC27A1
